Organism: Homo sapiens
Source: Gene Ontology annotations
Aspect: molecular function
Evidence codes: IEA electronic annotation; ISS sequence or structural similarity

Genes annotated directly (2):
- SLC17A7 (solute carrier family 17 member 7): enables, IEA
- SLC1A7 (solute carrier family 1 member 7): enables, ISS

GO term: extracellularly glutamate-gated chloride channel activity
Enables the transmembrane transfer of a chloride ion by a channel that opens when glutamate is bound by the channel complex or one of its constituent parts on the extracellular side of the plasma membrane.
Identifier: GO:0008068
Synonyms: extracellular-glutamate-gated chloride channel activity
Parent terms: is a extracellularly glutamate-gated ion channel activity; is a chloride channel activity; is a ligand-gated monoatomic anion channel activity
